# INO80 (INO80 complex ATPase subunit)

Organism: Homo sapiens
Source: ChIP-Atlas target genes
Method: ChIP-seq peaks within 1 kb of the transcription start site, averaged over public experiments; at most 1,000 genes are listed

Genes ranked by mean peak score (1000):
NFYC, SERBP1, PCBP1, H3C6, SRCAP, LOC730183, ZC3H6, C1orf174, DYNC2I2, TSLIG1, RBBP4, DDX39B, RNF220, SRSF3, MMADHC, CCNT2, UBAP2L, LTAP1, PRCC, CWC22, TRA2B, NACA, EPC1, MEIS1, S100A13,
CHTOP, DRC8, PRRC2A, DEDD, INO80D, ACYP2, HEXIM2, SCFD1, PPP4R3B, DCAF8, SEPTIN2, HDLBP, RBM8A, CCT7, ITPR3, PTCD3, POLR1A, USP40, TRIM2, NDUFS2, TYW3, CRYZ, SUCLG2, HHAT, MPHOSPH10,
MCEE, COX20, HDAC4, TP53BP2, SH3RF3, TMEM138, CYB561A3, ZCCHC4, HNRNPA3, SF3B1, USF1, HNMT, DBT, HMGN2, SPSB4, EPC2, MTRNR2L8, ZNF362, NDUFB5, MRPL47, MAT2A, MRPL1, CLK1, CERS6, EIF2D,
PPWD1, CENPK, RAB7A, GTPBP8, FIGN, SMG5, CRADD, YWHAE, HACD2, PHACTR2, AP1G1, PCNP, PALM2AKAP2, SHISAL2B, EEF1AKMT4-ECE2, EEF1AKMT4, ALG3, RPL24, DYSF, STX11, RDH14, PIK3CD, MRPS9, MPC2, DCAF6,
ZNF143, HECW2, RPL35A, DRC9, SF3B3, COG4, NASP, SRSF1, CD47, ZC3H11A, TANK, UQCRH, LRRC41, RGPD2, RGPD1, ATOH8, RC3H1, TM2D1, TM9SF4, SLC34A2, KNTC1, MRPL3, ANTXR1, EOMES, CHN1,
PABPN1, COMMD1, CCT4, CGGBP1, C3orf38, DNAJC13, BAZ2B, ACADL, RBM5, KMT5B, ZNF300, MTRNR2L2, TNRC6B, PSPC1, WDR43, SPAG7, MARCHF7, TET2, GLRB, SPATA9, RHOBTB3, HNRNPC, ZNF207, VANGL1, NPPC,
IMP4, VMA22, ZNF638, TIA1, UFC1, GTF3C6, COLGALT2, STAG1, COQ10B, SLC9A2, ANXA4, STMND1, ITGB3, PSMB5, MRPL44, BRIX1, MTNR1A, WARS2, PPP1R8, BCLAF1, RPL11, COPZ1, TBC1D17, MCM5, AKT1S1,
CSDE1, EIF4B, TXNDC15, SLTM, GHR, CYBRD1, PNISR, RPL22L1, RIPPLY2, NBPF1, LARS2, ARMH4, KRCC1, SERPINE2, MTREX, DHX29, VPS52, THUMPD2, RPS18, ATPAF1, TANGO6, RASSF5, HFM1, OSBPL6, DAB1,
ERICH5, DDX60, TMEM131, PEX3, ADAT2, PTPRO, PRDM10, TLK1, MAP1B, LYRM4, FARS2, MACIR, PEX19, HMGB1, SLX4IP, BCAR3, TIAL1, GPATCH8, ACTA1, PRADC1, MORF4L1, NKAIN1, WDFY1, TAF8, IGSF11,
IWS1, ZMYM4, SVBP, NAPEPLD, ERMAP, EPCAM, TASOR, SCD5, NEURL1B, RICTOR, METTL16, RABL3, PWWP2A, ITGA6, GTF2E1, STXBP6, FBXL19, COMMD10, PTX3, DOCK8, RBM12, CPNE1, SEC62, USP1, MAD2L2,
DRAXIN, WDR48, SCN11A, COMMD9, METTL3, FAM237B, EFHD1, USP54, UBXN4, RGL1, FNBP4, RPS15A, PRDM6, MPDU1, LOC100996842, OXA1L, TUBA1A, TP73, PRRG4, RHBDD3, EWSR1, PPP1CB, NPR1, FSTL1, CEP20,
SRSF7, CREG2, BIRC6, XRRA1, SPCS2, OTUB1, NXPH2, ARMC8, GFOD1, EGR4, RABEP1, PDHB, FBN1, SPG11, SEPTIN7, PRORP, PPP2R3C, EIF3E, POLE4, ATAD2B, PLPPR4, MTARC1, RNF115, POLR3C, VSNL1,
USE1, ITPRID2, RAD54L2, MED23, HSPA8, PALLD, PUM1, POLR2M, SMARCC1, KIF20A, BRD8, TSPAN13, DDAH1, RBM20, AK5, IBA57, GCNT4, KANK4, TEPSIN, NDUFAF8, KPNA5, MAP3K12, SFXN1, KITLG, TRERF1,
MIPOL1, CREG1, FUS, GSK3B, PCIF1, ITGAV, DDX1, ZRANB2, ZFC3H1, THAP2, HBS1L, EIF1B, YJU2, GFI1, FAF2, CRACDL, NRCAM, SPRYD4, SELENOT, ERCC6L2, TFPI2, NMI, ARSI, ZNF484, AFG1L,
ABCG2, PROS1, COQ5, AADAT, NUP35, NRP2, PPIG, GATB, TUBGCP5, RAB6B, C1orf21, NT5DC1, TENT5C, SMIM43, TIMM44, GCFC2, DUSP12, PPIC, SLC16A14, TOPORS, TZMP1, CD109, ST6GAL1, STRN3, AP4S1,
ADGRL2, COLEC12, USP37, STAMBPL1, PTPN4, EPM2A, CNOT9, KSR2, GTF2I, HCFC1, BMERB1, RASGRP1, DTD2, INPP1, CEP68, TIGD1, EIF4E2, YIPF6, ENOSF1, STK39, IL15RA, HNRNPDL, ENOPH1, PPP2CA, CNPY1,
NCKAP1, CMPK2, RBM47, SYT17, NHLRC2, LEPROT, LEPR, DCLRE1A, TANC1, TPD52L2, NRG1, ZNF2, BOK, PHF3, MAP3K5, IL6R, TEX15, ARHGAP28, ACOT12, MRPS5, LOXL3, DOK1, SLC25A27, NAA50, HIKESHI,
CYP39A1, CRTAP, ATP6V1B2, ATP6V1A, CYP1B1, TPM1, FUBP1, DNAJB4, TMEM217, TBC1D22B, ZNF621, SLC25A21, PTCD2, MRPS27, DYNC1LI1, LHX4, ITSN2, BLTP3B, NPM1, SCYL3, C4orf36, ANAPC10, ABCE1, ID4, NUCKS1,
TCP11L1, NCOA5, FAIM, PSEN2, MTX1, MNS1, SLC25A26, UFL1, KIF26B, PM20D2, OLFML2B, RBM43, CDCA7, PKN2, MICAL3, EIF2B5, NNT, DSE, XXYLT1, FBXO30, ZNF524, ZC3H4, HNRNPUL1, FIZ1, PSMC3,
RGS10, PPRC1, LATS1, MRPL52, N4BP1, ZNF326, SPECC1, MTIF2, ALDH5A1, PCOLCE2, USP24, SNX17, LEMD2, EIF2B4, ZNF688, ZWILCH, SSTR2, RPL4, KAT6B, HSD17B11, ZNF280D, SLC71A1, SFT2D3, KCNK13, KPTN,
PWP1, WNT5A, PRKCQ, STAM2, H3-3A, NOP14, GRK4, JAK1, PMF1-BGLAP, PMF1, LYSMD2, GPAT3, PRPF38A, ORC1, DDX60L, CLTC, TIAM2, PLXNA2, TTPA, NAE1, RPL41, DGKH, ANKRD34B, BROX, AIDA,
TSEN15, MCTP1, CFLAR, MSRB2, MCUB, SRSF5, SEC23A, KDM5C, DCP1A, BHLHE40, QRICH1, PPP4R3A, NLRC5, PLA2G7, INTS9, HMBOX1, STX7, GJA3, KLF7, GLB1L3, EIF4G2, P3H2, POLR3E, OSBPL1A, MPPE1,
KCNB2, ZZEF1, LARS1, IL7, CYB5D2, DDX17, SDCBP2, HNRNPA1, CBX5, LTBP1, FLT3, SLC1A2, EMILIN2, AFAP1L1, PPP2R5C, PLSCR4, MACROH2A2, KCTD1, COIL, FGF20, EEF1E1, BMPER, UBIAD1, RAMP1, PNRC2,
MAST4, GPR176, GDA, TMEM154, BIN1, FAM162B, PHC3, LCLAT1, PCBD2, REL, NFU1, KHDC4, STX18, RIF1, ZNF518A, MLNR, MAF, EVA1A, ACOT6, SYBU, PIP5K1B, LCORL, RASAL1, SMAD1, IL15,
TFCP2L1, REEP1, DBX2, ICA1L, FBXO4, GTF2IRD2B, EDARADD, MICU2, ELF2, SLC25A48, RPAP2, PAM, GLMN, PREX2, UBE3B, RIN3, MBIP, DPY19L4, ANKAR, LIFR, F3, BEAN1, ZNF432, ITGB3BP, EFCAB7,
CSGALNACT1, TMOD1, SLIT2, RNF146, GAD1, EYA4, SHLD1, OXCT1, CHST11, CNRIP1, XPC, TRMT11, PTPRZ1, LSM3, ING3, PPARG, NFATC2, VAMP5, SMIM32, RNF217, ATRX, SNCB, H3C3, EIF4E1B, KANSL2,
UBE2J1, IPO9, SLC40A1, PHB2, MATN2, LIMD1, ELOVL7, EHHADH, TMEM187, GGTA1, F2RL1, SKA2, PRR11, C1orf53, TSPAN5, OSBPL11, CDK5RAP2, SCGN, RNF125, NELL2, RNF150, GALK2, ANKRD36C, SLC5A6, HECTD2,
ATRAID, NDUFS4, BDNF, WSCD2, FAXC, RAPGEF4, HSD17B12, PLAGL1, NR3C1, FFAR4, FBXL7, TIMCC, AKAP9, THRB, ZBED3, YTHDF3, CACNB2, ZBED5, ITGA3, CYSLTR2, RTN4RL1, LRRFIP1, GCA, ENDOD1, ADAMTS18,
SYT16, NDUFV2, PDLIM3, LRFN2, TMEM132B, RACK1, IP6K2, ATF2, PHIP, FRMD3, AHI1, ST7L, PRSS23, CCDC170, CAPZA1, PIP4K2B, HDDC2, CSRP1, MTCH1, KIAA1614, INO80, CDCP1, ABL1, ING5, CAMK1D,
SH3D19, PDCD6IP, IER5L, GUCY1A1, DDX5, CLK4, SYT12, SDHC, MOGAT1, RCC1L, KCNK12, POLK, MESD, CERT1, RAB20, SUGT1, ATIC, COTL1, TMED9, SVIL, HERC5, ACOT2, SIX1, RBM48, PEX1,
MRPL48, ST6GAL2, RUBCNL, CETN3, ARAP2, TMEM220, MAN2C1, SMTNL2, CCDC43, SARNP, ORMDL2, SRSF11, LONRF2, KNL1, EML6, ATP9B, ZDHHC22, PDE4D, CPE, VPS35L, SCGB3A1, TGFB2, SLC6A2, OXTR, DCBLD2,
TMEM101, TAF7, NIM1K, FGFBP3, CNOT1, SLC27A3, PPIL1, PON2, CYP26A1, ZNF385B, TTC21B, RGS7BP, ASTN2, RRM1, RPL31, PARM1, NBPF15, MATR3, ARHGAP10, ZNF335, SLC46A2, NCDN, KIAA0319L, DMTF1, ACVR1C,
ZNF853, MKLN1, CHST10, SEMA5B, ATXN7L2, TMOD2, SYF2, SPTB, CDKN2A, UQCRC2, TSC1, MYSM1, KRR1, GFI1B, NOP58, CXCL5, ZCCHC3, TMEM61, NPW, HES2, BFSP1, TACC2, NREP, NIBAN1, LCMT2,
ARFGEF2, MAPDA, TMEM171, TFDP2, PCSK9, DIP2C, BRPF3, TMEM229B, RALGAPA1, PLEKHH1, FUT8, ZSWIM6, NUDCD3, CYP7B1, ABRACL, MAP2K5, FRYL, DACT1, AFG3L2, TSTD3P, THEM6, ARL5A, UMPS, UBE2QL1, EIF4G3,
ZSCAN26, SRSF12, RIPK1, PELI1, FAM78B, ESR1, SLC1A4, RORB, RASGEF1B, HMGCL, H1-2, NRL, DCAF11, TMEM266, U2SURP, DLX1, SYNRG, GRIN2A, CDO1, GASK1A, ALKAL2, ALG1, AGTR1, MMP28, SSPN,
SDHAF2, CPSF7, UHMK1, ECI2, ZBTB40, SLC47A1, PDE4B, TBC1D30, DSTYK, AGPS, UBA3, RBP1, ATL1, TBC1D8, MAP3K20, SCTR, GPN1, CCDC121, SH3RF1, NPNT, MEF2C, MAGEF1, CDX2, TMEM178A, SLC26A4,
PSMC5, PKD2, FTSJ3, BACH2, MRAP2, ERAP1, SAMD5, MRAS, LYPD1, PRKD1, CA2, TMEM131L, SUMF1, MSRB3, RABGGTA, GALNT16, COPS2, THBS4, PREX1, MTX3, CTNND1, CCNC, ANO10, ABHD5, TIMM50,
DYNLT2, NUP205, HNRNPA2B1, ERMARD, ST6GALNAC2, PPP1R14C, FANCL, RNF7, NTRK1, INSRR, ATP6V1C2, SOX21, NOG, MED13, DENND2B, SYNE2, PRR16, MRPS7, GGA3, TRIB2, TRA2A, LRBA, ENTREP1, RPL26, NDNF,
DZIP1, COQ9, CIAPIN1, MAP2K4, ITPRIP, CIBAR1, BICD1, TARS3, MCC, SEPTIN8, PLAU, SRRM1, PLXND1, GRB14, EPHB6, CCDC85A, CAPN7, H4C3, FMC1-LUC7L2, FMC1, SPNS2, RNASEH2B, IQSEC1, UBE2V1, SPIN1,
SEC23B, GABBR2, EPB41, ABTB3, ANKRD36B, CA7, ATE1, ACVR2A, TRIM13, SULF2, SENP7, RAD21, RAB10, HTR1F, SMYD5, RPS8, PRRT4, MRPL35, LRP11, ZDHHC3, UBE2E1, EXOSC7, ARHGAP42, SPTLC1, SLC35F2
